Phenotype: Testicular adrenal rest tumor
Species: Homo sapiens
Database: Human Phenotype Ontology gene annotations
Description: Testicular adrenal rest tumor (TART) is a abenign tumor of the testis. TART generally occurs multiply and bilaterally within the rete testis. Histologically, TART resemble adrenocortical tissue, which led to the name. The tumous are not encapsulated and consist of sheets or confluent cords of large polygonal cells with abundant eosinophilic cytoplasm.
Identifier: HP:0025451
Synonyms: Testicular adrenal rest tumour
Parent terms: is a Testicular neoplasm

Genes with this phenotype in their diseases (8):
- STAR (steroidogenic acute regulatory protein): Familial glucocorticoid deficiency (ORPHA:361, occasional)
- MC2R (melanocortin 2 receptor): Familial glucocorticoid deficiency (ORPHA:361, occasional)
- MRAP (melanocortin 2 receptor accessory protein): Familial glucocorticoid deficiency (ORPHA:361, occasional)
- PDE11A (phosphodiesterase 11A): Carney complex (ORPHA:1359, occasional)
- CYP11B1 (cytochrome P450 family 11 subfamily B member 1): Congenital adrenal hyperplasia due to 11-beta-hydroxylase deficiency (ORPHA:90795, occasional)
- NNT (nicotinamide nucleotide transhydrogenase): Familial glucocorticoid deficiency (ORPHA:361, occasional)
- TXNRD2 (thioredoxin reductase 2): Familial glucocorticoid deficiency (ORPHA:361, occasional)
- PRKAR1A (protein kinase cAMP-dependent type I regulatory subunit alpha): Carney complex (ORPHA:1359, occasional)
